Organism: Mus musculus
Source: Mouse Genome Informatics, Mammalian Phenotype annotations of single-gene genotypes

Genes whose perturbation gives this phenotype (8):
- Bmp7 (bone morphogenetic protein 7): Bmp7<tm1.2Dgra>/Bmp7<tm1.2Dgra> PMID:19127565
- Ctnnb1 (catenin beta 1): Ctnnb1<tm1(Nfkbia)Rsu>/Ctnnb1<+> PMID:11585809
- Dmp1 (dentin matrix protein 1): Dmp1<tm1Mis>/Dmp1<tm1Mis> PMID:14966118
- Lrp6 (low density lipoprotein receptor-related protein 6): Lrp6<Cd>/Lrp6<Cd>
- Msx1 (msh homeobox 1): Msx1<tm1Rilm>/Msx1<tm1Rilm> PMID:7914451; Msx1<tm1Bero>/Msx1<tm1Bero> PMID:9256350
- Pax9 (paired box 9): Pax9<tm1Hpt>/Pax9<tm1Rbal> PMID:16236760
- Recql4 (RecQ protein-like 4): Recql4<tm1Abe>/Recql4<tm1Abe> PMID:12915449
- Runx2 (runt related transcription factor 2): Runx2<tm1Mjo>/Runx2<tm1Mjo> PMID:14688224; Runx2<tm1Mjo>/Runx2<tm1Mjo> PMID:10357935

Phenotype: growth retardation of molars
developmental delay of the growth of the molars
Identifier: MP:0000128
Parent terms: is a abnormal tooth development
